Organism: Saccharomyces cerevisiae
Source: YeastEnrichr library GO Molecular Function 2018
Set type: genes annotated to a Gene Ontology molecular function

Genes (44):
ARC40, ATG18, BUB3, CDC4, CDC48, CKS1, COP1, CUE1, CUE2, CUE3, CUE5, DCN1, DDI1, DOA1, DON1, DUF1, EDE1, ENT1, ETP1, GGA1, GGA2, GLE2, HSE1, KOG1, MDV1,
MDY2, MET30, MVB12, NPL4, RAD23, RPN13, RSP5, SEC27, SHP1, SLA1, STP22, SWA2, TAF5, UBC4, UFD1, VPS15, VPS27, VPS36, VPS9

Gene set: ubiquitin binding (GO:0043130)
